protein targeting to Golgi apparatus (GO:0140450)
Homo sapiens, miEAA, GO Annotations indirect mature

microRNAs (49):
hsa-miR-101-3p, hsa-miR-1200, hsa-miR-129-5p, hsa-miR-137-3p, hsa-miR-148b-3p, hsa-miR-181a-5p, hsa-miR-181b-5p, hsa-miR-181c-5p, hsa-miR-181d-5p, hsa-miR-1976, hsa-miR-202-5p, hsa-miR-223-5p, hsa-miR-296-5p, hsa-miR-297, hsa-miR-3177-5p, hsa-miR-335-5p, hsa-miR-337-3p, hsa-miR-3672, hsa-miR-4262, hsa-miR-4279, hsa-miR-4324, hsa-miR-4524a-3p, hsa-miR-4639-3p, hsa-miR-4666a-5p, hsa-miR-4722-3p,
hsa-miR-4797-5p, hsa-miR-493-5p, hsa-miR-5089-5p, hsa-miR-511-3p, hsa-miR-544b, hsa-miR-567, hsa-miR-574-5p, hsa-miR-582-5p, hsa-miR-619-5p, hsa-miR-6504-3p, hsa-miR-6506-5p, hsa-miR-660-3p, hsa-miR-6724-5p, hsa-miR-6727-3p, hsa-miR-6747-3p, hsa-miR-6773-5p, hsa-miR-6791-3p, hsa-miR-6794-3p, hsa-miR-6829-3p, hsa-miR-6864-3p, hsa-miR-6867-5p, hsa-miR-6869-5p, hsa-miR-8055, hsa-miR-943
